# GOBP_REGULATION_OF_ANIMAL_ORGAN_MORPHOGENESIS

Organism: Homo sapiens
Source: MSigDB 2026.2.Hs, GO biological process

regulation of animal organ morphogenesis

Members (44):
DKK1, MESP1, SAPCD2, WNT3A, BTBD7, SIX2, BMP2, EDN1, BMP4, AJAP1, TBX1, PKHD1, SULF1, SIX4, SIX1, HGF, LHX1, MSX1, CD34, PDGFA, ROBO2, NOG, ROBO1, HOXB7, MAGED1,
TACSTD2, GDNF, POU5F1, CITED2, GREM1, APCDD1, SOX9, LGR4, STOX1, WT1, SOX8, VEGFA, SMO, TGFB1, AGT, AGTR2, GATA5, GATA3, SHH

Exact source: GO:2000027
